INHBC (Homo sapiens): relations recorded in curated interaction databases

INHBC interacts with ACVR1 (HPRD) [PMID 12651901]; ACVR1B (HPRD) [PMID 12651901]; ACVR2A (HPRD) [PMID 12651901]; ACVR2B (HPRD) [PMID 12651901]; HNF4A (BIND) [PMID 14988562]; INHBA (HPRD) [PMID 11134153]; INHBB (HPRD) [PMID 11134153].